Organism: Danio rerio
Source: Alliance of Genome Resources disease annotations
Evidence codes: IEA electronic annotation

Associated genes (1):
- chkb (choline kinase beta): implicated via orthology, IEA based on CHKB (Hsa), Chkb (Mmu)

Disease: megaconial type congenital muscular dystrophy
A congenital muscular dystrophy characterized by autosomal recessive inheritance of early-onset muscle wasting and intellectual disability with enlarged mitochondria that are more prevalent towards the periphery of the fibers that has material basis in homozygous or compound heterozygous mutation in the CHKB gene on chromosome 22q13.
Identifier: DOID:0110632
Synonyms: congenital megaconial myopathy; congenital muscular dystrophy due to phosphatidylcholine biosynthesis defect; congenital muscular dystrophy with mitochondrial structural abnormalities; MDCMC; megaconial congenital muscular dystrophy
Parent terms: is a congenital muscular dystrophy; is a autosomal recessive disease
